Organism: Mus musculus
Source: miEAA, miRWalk GO mature

microRNAs (5):
- mmu-miR-26a-5p
- mmu-miR-297a-5p
- mmu-miR-9-5p
- mmu-miR-122-5p
- mmu-miR-466h-5p

microRNA set: GO0006101 citrate metabolic process
